Organism: Homo sapiens
Source: miEAA, miRPathDB GO Molecular function mature

microRNAs (1):
- hsa-miR-29b-3p

microRNA set: proteoglycan binding
